Organism: Homo sapiens
Source: Harmonizome dataset PFOCR Pathway Figure Associations 2023
Set type: pathway

Genes (7):
SMAD1, SMAD2, SMAD3, SMAD4, SMAD5, SMAD6, SMAD7

Gene set: PMC1571066__F2
TGFB superfamily signalling pathway (see text for explanation) (Pathway Figure Optical Character Recognition, )
Study: PMC1571066
Link: https://pfocr.wikipathways.org/figures/PMC1571066__F2.html
